Organism: Homo sapiens
Source: ChEA3 tissue library, other lower GI
Content: genes co-expressed with the factor in samples of this tissue

Co-expressed genes (300):
RPL12P12, RP11-805L22.2, EEF1A1P26, CTD-2410N18.5, AC083875.2, AL354828.2, HMGN1P36, VIM2P, RP11-330L19.2, AC008592.3, MIPEPP1, RP11-110J1.2, PHB1P15, AC093106.4, FAM133DP, CLEC19A, AL049758.2, RP11-805F19.4, ZNF366, SLC35E4, RP3-472M2.2, ENO1P1, XKR8, ALG1L12P, RP11-639F1.2,
RP11-111M22.2, TAC3, RPS3AP24, PPM1N, CACNG8, RP13-228J13.5, C20orf144, ARHGAP42P5, OBP2B, ANKRD23, CTD-2616J11.11, ANKK1, ZNF821, EXOC3L1, AC124914.3, CTD-2135J3.4, TGIF2P1, CCDC190, CTC-454I21.3, FRMPD2B, OR1D4, TOR2A, RP11-397E7.1, RPS4XP11, SLC25A5P2,
CYP2D7, RP11-170M17.2, RP1-34L19.1, NF1P5, ATAD3A, AK4P1, RP11-447L10.1, U82695.9, RYKP1, RP1-152L7.8, AC066692.3, LRRC37A14P, IPO7P2, ATP1A4, AL031664.1, GAPDHP62, ZNF747, PEBP1P3, ZIM3, NLRP9P1, RPS3AP29, RP13-608F4.5, MAGEA2, KLB, RP11-20I23.3,
NUS1P1, QTGAL, CSTL1, AC018463.4, HNRNPA1P5, ZMYND19, RP11-64K12.1, CA5A, RPL21P28, CHRNE, NF2, ST13P11, KRTAP9-6, TPM3P7, LRRC73, ACTBP8, PTP4A2P1, KRT18P11, TMEM134, RP11-32P22.1, RASIP1, RPL22P18, RPEL1, KB-1562D12.2, RP4-654C18.1,
MPC1L, MTCO1P24, RP4-775C13.1, TXNRD2, CDKN2D, PMFBP1, FAM89B, RP5-1120P11.4, ARHGAP39, RP11-358L22.2, MTND1P2, BRICD5, RP11-139K1.2, HGH1, HNRNPA1P3, RP11-215A21.2, RP11-373E16.1, RP11-529J17.3, BRD3, RP5-1198O20.5, KLK13, HYAL2, ELL, CYP51A1P2, COX6B2,
SUGP1, C3orf62, ZACN, OLA1P2, NRBF2P4, AP1M1, PRDX3P2, SPMIP5, MAP3K6, MIIP, SNCG, RP11-555K12.1, MTG2, LETM1, DTX2, DDX51, PLOD3, KRT87P, VWCE, RBMX2P3, USHBP1, RP11-11M20.2, DHX30, IL4, GNB2,
SVOP, EFNA4, TAF6, BORCS7-ASMT, MAP1S, RPSAP48, EXD3, RP11-496D1.2, BRI3, PMPCA, STAG3L3, TSEN34, CHRNB4, NDE1P2, NOS2P3, RP11-360D2.2, RNF41, OLAH, TUBGCP2, CTXN1, ZNF500, RP11-497H16.8, WDR83, LYPD4, TRIM46,
NCAPH2, LCTL, ALG3, FAM74A4, KLHL26, RP11-24H1.1, GMEB1, METRN, STUB1, SLC2A4RG, OXCT2, HSPBP1, ANKS3, DRG1, BPIFB1, RP11-382D8.5, FANCE, PI4KB, NELFA, MTCO1P6, NACA4P, PRMT2, UPP1, IFITM9P, RBFOX3,
CABYR, MTCO2P22, CRLF2, C19orf25, SLC25A45, BICRA, GIPC1, DNTTIP1, POU6F1, RPL5P5, PTGES2, DNAH9, HPCA, RP11-762I7.5, ASB6, CENPB, RP11-864I4.1, NMI, HMGN2P4, TRAPPC5, PHLDB3, RPL4P3, SLC61A1, HSD3B7, CLCF1,
AC018738.2, RPS3AP25, ABHD11, MS4A2, RPP21, DNLZ, AAK1, MED19, CCL5, SDHAF1, PRR7, PDCD5, E2F2, GFOD2, CTD-2006C1.13, PRAMEF1, SELENOW, IDH2, HMGB3P24, SPPL2B, ANKRD34A, TRIM29, NMB, RP4-583P15.14, NLRX1,
PEX10, RP11-216M21.1, MRPL41, FAM174C, CABP4, FBLL1, PKN3, CLMB, EIF3CL, CDY10P, FKBP1AP3, RP1-225L15.1, RP11-279O22.1, RPL10AP1, SSNA1, RP11-2I17.1, ENAM, ACTMAP, RP11-162O12.1, OR5AN1, CTD-2369P2.10, TTPA, FRMPD1, POLL, CLEC4M,
AC226150.3, CTD-2128F4.1, OR4A9P, RP11-118N24.2, RP11-12N13.1, RP11-219H23.2, TUBB1P2, BORCS8, LDLRAD2, TAF6L, CTD-2576D5.2, SARNP, PROX2, CTC-394G3.1, RP11-638D14.1, RP11-321E2.7, RP11-321E2.9, PUS1, RP11-81M19.1, VDAC1P9, CALCP, ETFBKMT, RELA, HRK, CFDP1

Transcription factor: LYL1 (LYL1 basic helix-loop-helix family member)
